Organism: Homo sapiens
Source: Harmonizome dataset HMDB Metabolites of Enzymes
Set type: metabolite
Association: protein-metabolite associations by manual literature curation
Measurement: association by literature curation

Genes (34):
CPT2, APOA1, PNLIP, CD36, SLC27A1, CES1, MTTP, APOA5, MOGAT2, DGAT2, LIPF, PNPLA3, CPT1A, LIPG, PLB1, CETP, CEL, LIPC, APOB, PNPLA4, LPL, MGLL, PNLIPRP1, LIPA, PNLIPRP2,
LIPE, APOE, APOA4, CPT1B, P4HB, APOC3, MOGAT1, DGAT1, MOGAT3

Set: TG(20:2n6/24:0/22:5(7Z,10Z,13Z,16Z,19Z))
Link: http://www.hmdb.ca/metabolites/HMDB53352
